# ICE2

Organism: Homo sapiens
Source: miEAA, TransmiR Transcription factors precursor

microRNAs (2):
- hsa-mir-4485
- hsa-mir-5087
